Organism: Homo sapiens
Source: miEAA, NPInter mature

microRNAs (17):
hsa-miR-27b-3p, hsa-miR-3132, hsa-miR-876-3p, hsa-miR-154-3p, hsa-miR-146b-3p, hsa-miR-146a-3p, hsa-miR-32-3p, hsa-miR-7-1-3p, hsa-miR-6835-3p, hsa-miR-200a-3p, hsa-miR-589-3p, hsa-miR-764, hsa-miR-514b-3p, hsa-miR-637, hsa-miR-485-3p, hsa-miR-1284, hsa-miR-340-3p

microRNA set: SPCS1
